microRNA set: phosphorylase kinase regulator activity (GO:0008607)
Species: Mus musculus
Database: miEAA, GO Annotations indirect mature

microRNAs (6):
- mmu-miR-1192
- mmu-miR-34b-5p
- mmu-miR-350-3p
- mmu-miR-362-5p
- mmu-miR-3962
- mmu-miR-495-3p
